Organism: Mus musculus
Source: RegNetwork

Targets (12):
- Ewsr1 (Ewing sarcoma breakpoint region 1)
- Esf1 (ESF1 nucleolar pre-rRNA processing protein homolog)
- Abce1 (ATP-binding cassette, sub-family E member 1)
- Syncrip (synaptotagmin binding, cytoplasmic RNA interacting protein)
- Wdr43 (WD repeat domain 43)
- Naa10 (N(alpha)-acetyltransferase 10, NatA catalytic subunit)
- Cops2 (COP9 signalosome subunit 2)
- Tcerg1 (transcription elongation regulator 1 (CA150))
- Nop58 (NOP58 ribonucleoprotein)
- Ssb (small RNA binding exonuclease protection factor La)
- Cse1l (chromosome segregation 1 like)
- Eif3a (eukaryotic translation initiation factor 3, subunit A)

Regulator: Naa15 (N(alpha)-acetyltransferase 15, NatA auxiliary subunit)
